Organism: Homo sapiens
Source: Probes & Drugs

Targets (10):
- STK10 (serine/threonine kinase 10): biochemical pActivity 4.34
- FLT4 (fms related receptor tyrosine kinase 4): biochemical pActivity 7.96
- GAK (cyclin G associated kinase): biochemical pActivity 6.92
- RIPK2 (receptor interacting serine/threonine kinase 2): biochemical pActivity 6.41
- EGFR (epidermal growth factor receptor): inhibitor; biochemical pActivity 6.22; drug target
- AKT3 (AKT serine/threonine kinase 3): biochemical pActivity 8.22
- RET (ret proto-oncogene): biochemical pActivity 5.62
- SRC (SRC proto-oncogene, non-receptor tyrosine kinase): biochemical pActivity 7.96
- ERBB4 (erb-b2 receptor tyrosine kinase 4): biochemical pActivity 7.96
- FECH (ferrochelatase): biochemical pActivity 5.4

Compound: JNJ-26483327
